# RARA

Organism: Homo sapiens
Source: Harmonizome dataset JASPAR Predicted Human Transcription Factor Targets 2025
Set type: transcription factor
Association: target gene-transcription factor associations predicted using known transcription factor binding site motifs
Measurement: association by computational motif search

retinoic acid receptor, alpha. This gene represents a nuclear retinoic acid receptor. The encoded protein, retinoic acid receptor alpha, regulates transcription in a ligand-dependent manner. This gene has been implicated in regulation of development, differentiation, apoptosis, granulopoeisis, and transcription of clock genes. Translocations between this locus and several other loci have been associated with acute promyelocytic leukemia. Alternatively spliced transcript variants have been found for this locus.[provided by RefSeq, Sep 2010] (NCBI Entrez Gene Database, 5914)

Genes (2500):
H4C15 H3C7 PRR20E LINC02762 NLRP4 ASMTL OPN1MW3 IL9R VAMP7 SPINT4 TBC1D3G DUT-AS1 CDH19 STARD5 SPANXA2 TARP SGK3 OR52D1 TANK PINX1 OAS1 SFXN5 SFTPA2 STK4 SLC38A1
GALP FYCO1 SNRPA RBCK1 SPINK1 TRIM49D2 SLC39A13-AS1 ZACN ERAP2 HNRNPCL4 ATP6V0B FUNDC1 DHDDS LRRC37A3 SPDYE8 WFDC13 H2AC11 LRRTM3 OR2C3 OR10AD1 ROMO1 SMOX ERH CATSPER2 C4BPA
FMC1-LUC7L2 SOAT1 PRAMEF2 FMO4 UQCC1 MTMR9 PPM1N PDCD1 DNMT3L KCNH8 ASDURF OR10G6 CALB1 CHI3L2 PROC RNASE3 IL1RN KIAA2012 TEPSIN QRFPR REXO2 CFH CHGA MIA3 RASSF3
GLT6D1 RAB26 SLPI SWI5 CCDC196 ENTPD3 SSR4 HINT3 CSP2 TRAPPC8 TTI1 RPRD1B MAP4K2 HLA-DRB5 GUCA1ANB-GUCA1A KCNMB3 SPHK1 GOLGA6L2 IST1 GSG1 SERPINC1 DQX1 ITIH3 PCDHA5 VTA1
FBXO40 TRHR ADD3 FBF1 UGT2B17 ZNF577 MMAB SPATA17 OR6B2 TRIM51G SRP68 HIGD2B BBS4 TBC1D28 ZKSCAN2 OR5M11 MAGEB17 RSPH9 TSPY10 RIMOC1 STMN4 SLC25A2 GSTT2B CLEC18A GLS2
OR1N2 OR1D5 SLC4A2 MPZ METTL13 TMEM37 PRR23D2 OLFM4 SPPL2A LORICRIN NDUFAF8 RBL1 PCDHA6 CYSLTR2 GOLGA6L7 PPIP5K2 HSPA12B IGFN1 KRT33B NPY4R2 ERLN MAGEC1 LGALS7B PLN FFAR2
TGFBR1 KLK12 SH3D19 PRDX1 PPAN-P2RY11 MOGAT2 CDH26 POU6F2 SNAPC1 NCF1 ZNF474 ZNF475 FEZ2 ORAI2 SOAT2 SPANXB1 TCF7L2 TRMT44 MMAA LDLR MROH7 CEACAM16 RERG GNAI3 NFS1
SSR3 CD160 MYH3 CRYBA1 UGT3A2 ATAD5 KLK10 PARP11 PYGO2 FMNL1 SEC22A ALPK3 MLST8 DMBT1 PIKFYVE SGCD LYZ BRSK1 CLEC4F RGL4 CLEC18C TP53 SPCS1 MVK DCAF11
CMC4 LTB4R2 FNIP1 H2BC4 WFDC12 NMBR SLC2A6 OR5B3 SMC4 PCDHGA5 HS6ST2 SPATA31C1 NOL6 ZNF396 HSD3B1 CXCL13 LOXL1 SGPP2 RAB43 OR2AG2 CACNA1G AKAP9 LIG4 LY75-CD302 MRPL42
SLC11A1 TLR1 DEFB125 ABCE1 SMR3B POTEB3 TM2D3 SPANXN1 ATP1A4 EHF MOCS1 CD274 GJB4 LEMD3 GUCA1B SERPING1 ST3GAL5 OR8B4 MESD SERPINB8 DEFA4 GCA RNF123 PNKD PPP1R42
GOLGA2 CIMIP1 PDZD2 PDE4C TBC1D3 CRLF2 ZNF609 ADCK2 UBAP1L GOT2 SLCO1B1 INMT LCE1D STRA8 KRTAP5-11 AWAT1 TMEM260 TACC2 FXYD1 MAG OR13C5 PDCD1LG2 AGA-DT MBD4 LRTM1
TNPO2 IDH3B CTNNBIP1 NLRP13 H2AC19 HOXC6 NPIPB8 TPPP2 SELENOP NYAP1 SPG21 FADS2 CDRT15L2 PTBP1 AKR1C1 EIF3D FAM234B RNASE2 UXT LAPTM5 ALPP SPRR5 OR51I1 ARL17B SIGLEC8
PMS2 AIMP2 CLCF1 METTL9 OR4F29 OR4F21 OR4F16 CST4 XDH CHRNB1 OR10Q1 NDRG4 JCHAIN PKN2 ZBTB10 INSL6 SPMIP11 UGT2B4 OGFOD2 IFITM2 BAAT POLRMT DGAT2 GNPDA1 PWWP3A
GLYATL2 PHF8 SLC25A35 ODF1 PGAM4 SLC51B CD200 EPX CLCA1 F12 GSDMC CFAP73 ZNF22 ANKUB1 SSTR4 GDNF SLC2A12 MYOF ARGFX UTP11 RPL3L ZNF177 IL17F SEC14L4 H2AC4
SPATA12 GFRA1 HTATIP2 CNOT6 SPAG4 PDK2 MRPS17 AKAIN1 BHMT SMIM26 DAPK1 AASDH ITGB5 KRTAP10-11 MAP2K6 ZNF92 OR4F6 KRTAP9-7 PIGW SLC17A3 GUCY2D CARNS1 TAF5 TNS4 RUNDC3B
CCDC172 CR2 GOLGA8G TSTD1 PRAMEF1 GABRB2 OR2T34 NEMF COQ8A SYNPO2 CRYBB1 BTN2A2 PCDHA9 LONP2 ICAM2 SPDYE16 XKR3 TLX2 FAM240B VCL TPGS1 ANKMY2 SYN1 PRKCA FASTKD5
PLA1A HEXD FAM186A PSMD7 PI4K2A EDARADD SMIM31 SCN1A PTPRF TINAGL1 LINC02560 FUT3 LHFPL3 CCDC70 LDB2 IL13RA1 SCGB1D2 SLC38A3 FGF10 ABCD2 ANKRD45 RDH12 SYS1 GBP4 RNF5
SLC23A1 HLA-A ASAH2B ATP8A2 SRGAP2 COMMD9 NPIPB7 HPGDS LCN12 GOLGA6A MMP19 OR5AP2 MOGAT3 HTR1F OR8K5 APOL4 STON1-GTF2A1L CYP27B1 TAS2R40 SLC6A1 OR51F1 RAB15 LIPN VNN1 ABHD13
KIAA0232 TBC1D31 CRTAM CENPK RPL27A TRIM66 OR6C68 DNMT3B SLC9C1 PLGLB2 GATA6 CNPY1 SMR3A CRELD2 NUP188 DOLK NUDT19 ERICH4 SCYGR3 RASSF10 ECSCR MYH14 INPP5J GDF10 ZNF70
YWHAQ RO60 ZNF623 CHRFAM7A SLC34A1 GNRHR GLRX2 BLK EVA1A PRKCG MED13 ZNF331 SESN2 KLKB1 PTP4A1 COX6A1 OCSTAMP CCT8L2 CREB3L3 KIAA1143 GNPAT FSAF1 PDCD11 GCSAML CUL9
PPP2R2B TTLL3 MRPS35 DDX47 NANOS3 COL6A6 TCEAL1 IRF1 ACSM1 PTPRC C1QTNF7 KIF7 APOC3 H2AB2 TLR6 CD3E NFAT5 ODAD1 CAPN11 SLN ACOT1 CMKLR1 SELPLG TMEM156 PHKB
A1CF KCNV2 CST11 APOL1 COX7A2 LCT SLFN13 ALDOC TGM4 RAB3GAP2 FCRL6 PFKP RTL8B UCN2 MGAT5 ABCB11 NAXD BASP1 RHOG PEX11G OR1E2 IL13RA2 PTGR1 DEFA1B DEFA1
TNFRSF1B OR1J1 PTCRA CLEC5A RPE DDX56 PSD4 RNF207 SPRR2E ATOH8 OR4S2 TOP1MT SYSRN TBC1D3B TBC1D3L TBC1D3I TOP3B CD36 S1PR4 CAPZB OR4C46 COMTD1 CCDC66 PPP1R12C TESMIN
ARTN COX6C KYNU PRKD2 TFPI MUSK EGFL7 GAB4 GIN1 SLC52A1 TTF2 ZBTB32 TSPAN18 SMIM12 HBB PRKRIP1 RNF4 COX18 ID3 LRRC55 OTULIN-DT FBXW12 PTPN3 PALM2AKAP2 GALNT15
IL23A HDGF SBNO1 PINK1 GPA33 HEXA MYO1H AGPS FRRS1 SCP2D1 RUNDC3A SLC43A3 KCNJ8 STXBP5L STX12 CHRNG SPAG17 ADPGK ATF3 EPC1 PPARA PRR16 GLMP KRABD2 YARS1
FGGY GPIHBP1 NPS ZNF473 EXO5 OR52K2 UVSSA MAP3K13 DKKL1 TTLL10 MSH4 RTCB MAGEA12 CSAG1 LACTBL1 CRB2 CHEK2 NDUFA7 HCAR3 NPHP1 CHCHD4 PRPH2 OR6C70 SLC20A1 BTBD19
THSD4 SLC22A15 NOBOX LGALS3 UGT2A3 MAGEB5 PANX3 VMA21 CARD16 TPRX2 ZNF765 UQCC6 TMC8 ADCK5 UBAP2L PLEKHF1 NPRL2 ZNF283 MLXIPL LIMS3 STK31 CLYBL MPHOSPH9 LRRK2 SLC22A24
PRAMEF11 RANBP3L KAT7 FAM50B GTSE1 C1QTNF5 OR5P2 CARD14 FTMT F8 CACHD1 KCNJ12 TFR2 STK33 DIDO1 ZFP42 PEDS1 NOAZFP SMC6 TC2N TAC4 OR52K1 CYP8B1 RGS18 VAV3
CXCL10 TUBB PCGF5 LCE2B SOS1 SULT1A2 UQCRB SFXN4 HLA-DOB MYOZ3 SLC48A1 GPR119 ARHGAP45 DOC2A MRFAP1 MLPH SCNN1D GPR32 REP15 GLTPD2 HABP2 HDAC6 ST3GAL4 KLHL12 MAP1S
VPS72 HSD17B3 GSTT4 CORO7-PAM16 UGT2A2 SLC7A8 NAPSA IL27 CTHRC1 SEC24C LYST OR4C3 LEAP2 HADHB DSEL CLEC1B ADH6 L3MBTL2 RBP7 STRIP1 RIMBP2 CHCHD2 TCIM ADGRV1 SSU72L5
YIPF6 DDX19A RLIG1 SERPINA3 OR2G6 TXNRD1 ALDH6A1 SLC5A4 GP1BA APOA1 TFB2M CREG2 OSBPL6 TMEM236 CEBPZOS HOOK3 KANSL3 FER1L5 MAGEB16 RMND5B CCNY RNASEK CNDP2 OR9G4 OR5T1
INTS8 UBOX5 IZUMO2 TRAPPC14 TRIM77 FAM221B MTPN HEATR5B GPATCH11 FAM110A DDX43 TCEAL6 HSD17B1 CNEP1R1 SPDYE12 NQO2 CYP4Z1 FAM25G AKAP14 AGPAT1 NAA40 HIGD1B ARR3 KRTAP5-7 DEFB129
TMEM94 LEUTX KLHDC8A IQCF1 NIBAN3 CUTA TAFA1 PALLD SLC22A8 CA5A ZNF296 GAS2L1 ZNF483 IL31 CD79A TMOD4 GRIA2 OR4K3 MED12 JPH3 C1QTNF4 PLIN2 SLC25A46 ASMT KRTAP6-2
KRT14 HNRNPAB RB1CC1 CRABP2 SLC44A5 TCF23 SLC4A4 NBPF12 CDPF1 NAPEPLD CENPQ MMUT SLC2A11 DNTT ZC3H8 RNF138 TCN1 ZNF529 XAGE5 ZNF575 CIPC PSMC1 MYL1 BCL11B PPWD1
HSPA5 CYYR1 TCP11X1 DDB2 TMEM72 CA9 COX7A2L TBC1D3E MRO OR1K1 RBM23 NECTIN4 CFHR5 KRT82 CDH15 UBP1 SSX2B CLEC4M SEC62 TMEM35A OSBPL10 MAGEA9 RPL28 ALOX5AP DLST
KDM4E GRPR OGFOD3 CCL8 THUMPD3 APOA2 FRMD4A DUSP11 PTMS PLA2G2D GNAT1 OR13C8 SLC22A6 CFAP43 DIAPH1 IFNL1 TP53INP1 CADPS2 GLIPR1L2 PRTFDC1 BEX5 PFKFB2 TBPL1 USP17L4 CYCS
ZBTB43 TMEM71 MDFIC TEKTL1 GIMAP5 ITLN2 PGPEP1 ZNF91 ANKDD1A NIPSNAP3B MARCO ST6GALNAC5 COX17 DPH1 GML IFT70A TAS2R9 KTN1 ZNF547 ACOX1 TEN1 SLC39A9 SRPRB TNPO3 OR11G2
FBLN2 ABCA9 CYSLTR1 MRPS26 PCMT1 LGALS14 HAUS5 CYSRT1 DDX10 SLC39A8 ARHGEF9 COX7B2 UGT1A9 DPEP3 PHGDH WFDC10B NDNF DAPK2 OR52E6 RIMBP3B RBP1 TAS2R1 VWA5B2 TMEM101 WDR26
GASK1A CCL5 OSTN TRIM60 PPP1R9B ZNF85 KRTAP11-1 OR9Q2 ENG MPC1L ARHGEF7 P4HA3 ZNF572 CARD8 KRTAP2-3 OR6T1 PRRC2C EPHX4 THNSL2 LAS1L ASXL1 B3GLCT ATP5MK RPL30 CCDC182
MAN2B2 MRPL47 NDUFB5 MSANTD5 ARHGAP18 TCL1B CCDC141 RMND5A ACKR4 DGKH TAGLN2 RAB6C KIF15 IL32 OR11L1 PRR20G RPL23 VPS33A MRPL13 MC4R GRPEL1 SPACA3 ALG1L2 GCLC GPR161
NAA25 HEATR6 PYGM SAP30BP RECQL5 TOGARAM1 EPPIN EPPIN-WFDC6 CCDC12 GTSF1 WDR75 IGFL1 MTO1 CGAS CDC14C PLG SERPINE1 DCTN2 EHD3 CAPN14 CLEC6A ERVW-1 SEC14L6 PLAU BGN
BANF2 SHBG ARHGAP29 CEP83 GBA1 HOXA2 NPNT MX1 TTR LRRC25 RIPPLY1 LGALS12 TECRL BDH1 REM1 VPREB3 NLRP2B STEAP1 CATIP DMAP1 UBQLNL STPG3 IRAK1BP1 H2AB1 ZDHHC22
CPNE2 TMPRSS11E PCDH20 RHAG ZNG1B CAV3 CCDC32 CCDC97 PALD1 ATXN1L ARMC12 EPAS1 GPR142 PCMTD2 CA4 RPUSD3 CRYGS LSR NKIRAS2 RASSF8 HIGD1C SPMIP1 BRIP1 SWSAP1 CCNI
COPS3 NPC1L1 ZNF586 FFAR1 VDAC2 AMER3 NXPH1 SLC51A ZDHHC19 SLC7A6 RNF2 RUNX2 LUC7L2 TLR2 SBF1 ACP2 CLK4 MYO15B CYP17A1 PILRB ACTL10 TEX36 MRPS31 SKIC8 FATE1
ST8SIA3 DYDC1 SLC38A10 YJU2 ZNF334 ZNF546 UBTD2 LGALS9C ZNF574 TLR8 GRIK5 TCEAL9 PLXNA4 SPDYE2 HNRNPC DEFA3 BEX4 PDE12 ERBB4 ZNF679 ATP5MC3 WDR64 GSTK1 IL18R1 F2R
MPG CCL3L3 PSMD6 SAFB NAT16 HPCAL1 CD163L1 MOAP1 LYSET ZPBP OR5M10 DLGAP5 ZSCAN10 ERVV-1 SHOC2 EVX1 PLSCR2 DOK1 ODF2 TMEM17 CSF3 MASP1 TREML2 TMBIM1 CCNG1
GOLGA6L10 CYSTM1 OR6A2 ZMAT4 PDZRN4 CNIH4 GOLGA6L6 GOLGA6L24 GOLGA6L26 SERPINA9 FRG2C OLR1 DPM3 SMG1 SKIL P2RY8 LRPPRC ACTR5 ABHD14A-ACY1 KLK13 SLC29A1 MAGEA3 CETN3 KRTAP1-1 DEFA5
COLEC10 IFIH1 KALRN BPIFA2 LCE1A SESN3 NR1H4 TRPV2 KLHL27 CENPVL1 MRPS6 C3AR1 CLCA2 ALDH3A2 ANAPC5 NXPE4 AMT DCUN1D1 ACOXL MGA ZRANB3 SLC6A7 SIGLEC1 CYREN DCAF8L2
PFKM GFM1 SEM1 RNASE10 HRNR TDG ROM1 CALN1 PDLIM2 TFPI2 TTL ZNF202 SRPRA AP3S2 UGT2B11 TRIM41 KL TBCA GK RAB11FIP2 TBC1D7 PSMD4 PJA1 NT5C1B-RDH14 NUF2
SYNPR GAS2L2 ECI1 TRIM59 TMED7-TICAM2 WBP1L MARVELD2 SP2 NDUFB8 SREK1 FBXO21 SETMAR IFI44 RUNX3 OR52R1 ENPP6 NDUFAB1 SETD1A PLCG1 CLEC4D FHL5 PEG10 CPAMD8 BPIFA3 VRK3
LCE2C CCNE1 KRCC1 CACNA1F ZNRD2 CCDC169-SOHLH2 TSPYL2 CMTM3 ZNF420 RNF32 SLC35C1 IAPP MUS81 ACOD1 GRAP2 LILRA1 GOLGA8F OR52E5 DNAJC5 PPY PARVA CD1E SLC25A37 DDX53 SLC71A1
ZBTB38 PGLYRP3 TSPAN6 ARMC3 SPRED2 MAPKAPK3 OR4D6 CENPI TRIM26 PLCB2 OR52B4 SMIM15 LYPD6 MSANTD3 PIN4 CRHR2 ZNF620 ZNF619 SPDYE1 HCAR2 HLA-DOA DAZL SLC9A8 BACC1 SEPTIN3
IRX6 LYPD5 MUC2 CD320 PDE4DIP RPS28 EYA3 ZNF141 SLC6A13 SULT1C4 MRPL30 SLC37A3 MUC17 MORF4L1 OR4K5 BEX2 MCTP2 KLHDC7A ZNF672 HIP1R TRUB1 MYO7B RPP25 NOTUM ATP5PO
CNTLN TICAM1 RSL24D1 MOBP PPARD ZBTB5 RNASE7 VPS28 COMMD4 AMY2A ZNF133 RHOD FAM107A ARMCX5-GPRASP2 CCDC87 ZWINT DPPA2 PLEKHG6 ARMCX1 STON1 CXCR6 USP17L30 USP17L28 USP17L22 USP17L23
USP17L20 USP17L5 USP17L29 USP17L26 USP17L27 USP17L24 USP17L25 USP17L15 KDELR3 MYBPC3 MT1G POLR2J3 LAMB4 ACY3 SPAG7 TMEM52B KRTAP25-1 CD8A C1QC LCE4A GTPBP6 STRC ZNF844 RTP2 RFESD
GPR42 NIPSNAP3A ZNF616 TROAP ST7L PRNP PLCXD1 SOX10 SOHLH1 CLSTN1 MFSD8 LRFN3 ENTREP1 TOMM40 MCAT FUT5 TAF1 AP5S1 RNASE8 TPSB2 CLPP IL34 TMEM278 OLFML2A EFEMP2
ZNF100 SRGAP1 CRCP NANOS2 NCKAP1L PARG CD4 SMIM8 EDDM3A ZBTB3 PABPC3 S100A7 MPP3 HSPB7 SPANXN4 MMACHC MICA ZNF69 LAMA4 AVEN GDF5 FZD9 FGD4 KPNA5 CCM2
STMN3 MRPL4 SUZ12 UBN2 RPGRIP1 DYNLT5 FKBPL HMBS APOBEC3G SLF1 NMRK2 LMTK2 MAP1B DCAF4L1 ZNF221 LRRC51 RAB17 HIF3A GPX4 ZRANB2 COX6B1 PRR27 C8A LDLRAD4 TMCO5A
SMIM33 USP6 OR2H1 OR11A1 GIMAP8 CNST VCF1 CASP10 ZNF816-ZNF321P PIMREG VASP GMEB1 SSU72L3 TARS2 IL5RA TMEM26 ZNF808 SPEM3 RTEL1 PLEKHM1 DMRTA1 SERPINB6 ECM1 OR9G9 HNF1A
PGAP4 SLC6A12 PRKDC MCM4 ZNF208 RORA B4GALNT2 CAPN13 GNA14 STOX1 TSPAN3 TACR1 YOD1 TTC36 CRACR2A PKD1L2 IRGC RGS22 SLC22A14 SNRPE TACR2 CGN SMIM10L2B LACRT BRD8
SPDYE11 SPDYE17 TLR4 G6PC1 CXCR1 NLRP8 RNF20 ZNF724 CYP2E1 VPS13A CASS4 GINM1 ZNF212 PLA2G4B BRS3 POLR3C DOK3 IFI27 KNDC1 PISD POLR1B MYADML2 PADI1 PXDN TSPO
APOL3 DYNLRB2 BSCL2 POLG2 OSBP2 GRN TSC1 CLMP PPP1R26 SLC25A26 LIPG OIP5 SLC45A2 DNAAF2 OR6S1 GARIN4 OR6K6 KIF20A ANXA2 OR11H6 ZIM3 SLC35G1 TP63 CD200R1 LRRTM1
MRPS30 PPEF2 ARHGAP15 KIF2B LIN52 IRX4 KRTAP9-1 CLCN6 SMYD5 PSMB3 GALNT8 FES NDUFB7 MC2R MMP28 HTR3E ZBBX TNR TGIF2LX NR1I3 NDUFA12 TM2D1 CPLX2 NACA2 RTN4
ZNF98 DUXA MAK16 PPP1R9A CPT1B STC1 PGM5 KCMF1 GZMH EMC10 PHB2 EMG1 ASS1 PRAMEF14 PRAMEF13 FBXO47 MMP13 PPP2R3C SNX13 APOB ZSCAN9 OR5B17 TIA1 MS4A1 IER3
CCDC86 SLAMF8 LYRM7 DNAJC27 TPSG1 RTP1 DAO SLC22A5 RGCC ERI1 PAFAH1B1 TLE5 TUBGCP4 KRTAP2-2 GARIN6 PPP1R11 GOLGA8K PSME3 NIPSNAP2 STAG2 CSTF3 MS4A13 DCTN6 XK RASSF6
GPR55 DPYD GTPBP3 ANO8 SLK SMIM7 ABCF1 SSU72L6 PRRG3 SCGB1A1 GPATCH2 TFF2 TBC1D3K SLC6A5 LMNB2 UFM1 OR2D2 MAP1LC3A VWA2 PPARGC1A RPLP2 GJC3 PCDHGA10 ABCC3 LIF
SLC6A17 UNC5B COL1A2 TMOD3 SPATA7 MEPCE RNF135 ATCAY OR4F17 ZNF317 SUCLG1 CPSF2 EPS8L3 AMBRA1 TXLNA TLR3 CFAP65 SYCP2 GOT1L1 TEX14 IGBP1C EFHD1 ZNF669 RD3L ASB12
OBP2A DOK7 PRKAB2 PIRT S100A9 ANKAR FAM110B PSG6 PRORP PIGB CSE1L DDI2 GNB2 CMA1 ASB9 WDR13 RCSD1 ADGRE1 ZP4 KRTAP10-10 ADGRG5 IL33 SYNE4 SIL1 METTL25B
CAMK4 PTGS2 GDPD4 TBP OR4N2 CELF3 KLHL24 EPHA4 TNFRSF10C ALOXE3 ZNF19 CCZ1B SNTB1 APBB2 JMY DMGDH RAMP2 OR2J2 DPH6 SLC2A9 NDUFA2 IQCK CUBN ZNF347 FSCN3
LRRC74A ANGEL1 SVIP AZIN1 CRIP3 COMMD2 MTX1 GPANK1 NFKBIZ TINAG COL19A1 SAXO4 CLEC20A LIPI FAM9B CATSPER1 TPRG1 ZNF484 BCO2 MED31 SSBP3 PCARE IFNL3 PTRH1 ZNF57
TBC1D2 MT1HL1 OR52E8 DNAJB7 GLRB BMP4 OR5D14 P2RY6 SLC35G3 ITFG1 KPLCE HHLA1 ZNF561 GORAB COIL MMADHC WASF3 LRRC66 PDIA3 RIC1 DNAAF4 FOXD4L1 OR10J5 PKMYT1 RNF7
CMTR1 TMEM120B TRIM2 XRN2 TSLIG3C NR1H3 ANKRD35 TTBK1 GLYCTK NRG1 F5 PLRG1 GDE1 CPA4 LYSMD3 RACK1 P2RY4 SH3RF2 SCN1B SOCS5 NSD1 MMS22L CCL23 SLC25A44 PRKG2
MED12L SMAD4 BUB1B-PAK6 SPAM1 ZNF559-ZNF177 MTOR YTHDF3 KRTAP4-6 GABRP PSKH2 C4B C4A ATAT1 ZNF891 ZNF10 OR5T3 LYPD4 DMRTC2 PRR14L DRAP1 CNN1 IL12B RPIA EIF2AK3 SRARP
TK1 SEMA3F BCCIP ATP5F1B IGF2BP2 PZP ERVFRD-1 OR2T8 SAMD7 OPN1LW BCL2L15 TRPC4AP COX20 NAF1 OR4C5 GEMIN7 CALR3 PRDX5 GHRH MRPL37 DDC TPD52L2 PCK2 TNFSF13B KRTAP9-3
SERPINA10 GNG14 PTCHD4 COA4 ITGA7 BLOC1S1 USP47 ANKFY1 OR51B4 GSN RGS3 STIMATE PCDHB1 QPRT AFTPH TTC7A RPL39L FETUB DRD5 EGLN2 SPDYE2B ESM1 MAGEB3 LRP1B DPEP2NB
MARVELD1 ZNF17 SBK2 NOXRED1 COLQ ZNF728 OR52N4 TIGD1 EIF4E2 CD96 FIBCD1 PLIN5 ATPAF2 TBCE TRO ASF1B PDE10A ORAI1 DNAJC24 DCDC1 KRTAP26-1 SULT1C3 TICRR ZNF439 SFRP2
CCDC179 VGLL4 DLL3 CRIPT LPCAT3 SGSH SENP8 CLRN1 APLN SLC4A3 TMSB10 CDHR4 DERL1 LASP1 SUSD6 RMI2 SBSPON GTF2H2 FAM135A UBC TENT5D TAL2 TSR2 L3MBTL3 IGSF23
KRT84 SGCG DROSHA CD44 BSND SETD9 IL6ST ATP10D POLK RFC4 PHYHIP DHRS3 SPATC1 SIPA1L2 RNF112 DDX25 SH3BGRL FUT9 ENTPD1 PRAMEF10 MPP2 PTCD2 LIX1 DEFB124 DDX18
UTS2 CDON TRAK2 ACSM2B PCSK2 KLHL10 KCNH6 IQCB1 OR1D2 SERPINA2 OR1A1 AQP6 GIT2 TXNDC12 MOV10 ZNF404 MYH13 LRRC15 OLAH BRD2 CERS6 SEC14L2 RAD9B SENP1 IFI27L2
TPO SNRPD2 ARHGEF10L CPXCR1 HERC3 TJP3 EPN2 OR10A6 ASTN1 USP21 OR14A16 FAM156A TYW1B ACTR6 MRRF RBM18 MOB1B IL18 PRRT2 SBNO2 DPRX CLEC4A PLXNB3 RBM3 VTI1A
USF3 FMNL2 NBPF4 AK7 PHF20 TBC1D26 TMEM276-ZFTRAF1 DMAC2 ABTB3 EEF2 USP43 CCRL2 SMIM3 INSIG1 AP2M1 ARPC2 ZNF136 LEFTY1 GPR34 SEMA4B CCDC134 HSPB3 CRYGA PPP2R5C SLC24A5
XAGE1A EFCAB13 RNASEH2A ZDHHC1 ETV6 BCO1 TBCEL LINC02854 DAD1 OR5D13 TSBP1 FOXRED1 OTP OR5D3 OR6M1 PLXDC1 OR2J1 ATP5MC2 STARD6 TMEM210 PTHLH RASSF4 CCER2 IGSF21 OR5M8
FRMPD4 CCM2L RFLNB PECR PSMD8 ACTBL2 GALNTL6 H2AJ EAF1 DDB1 RAB7B TMEM268 MAPT SKA1 ACSS2 KLHDC7B MRPL19 OR2S2 MFGE8 CHRDL2 NEFM CCDC148 SLC28A1 IL22 SPPL2C
NYAP2 BPNT1 PFKFB3 FBXL15 PRPF38B HINFP CCL3 ARPC4-TTLL3 RMDN2 RPS9 OR2T5 GCNA TMCO2 RETREG2 DUSP28 BAMBI NRL OR52B2 TMEM126A ATRN SPANXN3 ZCCHC7 NDUFA5 MMP26 CES3
SPANXD GRINA PLPP6 CCNJ NKAPL ATP6V1G2 ATG9B TRIM23 OR5AR1 E2F5 RRP7A AJM1 DNAL1 DUSP19 SLC14A2 CFC1B PCBP1 LEKR1 REXO5 LMO2 ALDH3B2 SNX31 ADO GDI2 RLIM
PLP1 SLFN11 RFC3 FDXACB1 NUTM2G CCDC163 FAM90A10 FAM90A19 PLA2G12A TREML4 KRTAP9-4 CROCC MCM7 SWT1 CD2AP TMEM145 CD300C GNPTAB S100A4 S100A3 ADGRL3 ATG14 HLA-DRB1 LTBP1 ARID3C
RNASE12 MIURF KLF18 MICALL1 ZNF491 PARP8 PCDHGA3 PIM3 OR52I2 ZNF322 LRRFIP2 ENDOV PCDHA3 COL11A1 KRT20 LHFPL7 MGAT4A ARRDC2 IFNA5 MUC3B RPS27A CFP PMP2 SLC16A3 GPNMB
ZBED2 CD200R1L SIM2 RASGRF1 GAL3ST3 CCL14 LY6G6F DNAJC5G PCSK1N CDH10 POU2AF3 PCSK9 MTMR6 ATP11A KCNE2 CXCR5 ATP4B ORC5 PRAMEF33 HSH2D RNF169 PLAAT1 DNASE1L3 N4BP2L2 PSMB1
THOC5 RPTN ARSI CCDC77 FAM170A ENTPD7 SLC26A11 CAPZA2 IFT54 CCR3 CITED1 ARMCX4 RPP38 NLRP7 CLBA1 PRDM9 SMYD2 MARK3 ZNG1F DPEP2 ANTKMT EVC WHRN GNG10 LYRM1
TAF1L KLHL29 CYP2F1 CMIP UBA5 OR10G8 SCG3 PMS1 PIAS1 GOLGA6L1 OR6C75 SALL4 GPR137 EIF3H CPSF4L ROBO3 CD101 PTS CHRNA2 PYDC2 IL33R CHORDC1 NEK9 OR7A17 OTX1
CACNA1C SEMG1 PCDHA12 EBAG9 PKHD1L1 CYLC2 ARAF SEMA3E MYORG SRC PIK3CA WDSUB1 VCX2 VCX3A HECA MOV10L1 NCAPG QARS1 RPL13A B3GNT7 ZNF556 WARS2 PSMD12 DENND1C CLUH
OR1E1 SV2B ZAR1L DNAH7 TSHB NFE2L2 RTN4R CABLES1 ADH7 OR5P3 CEP15 POLR1E CPA2 TBATA PDE4D EFCAB7 WDR5B KRTAP19-5 ZNF224 MRPS16 LMAN1 AIRIM SLC38A5 DNAJB8 NPFF
PSEN2 CCDC181 ARHGEF33 IGSF8 SLTM XPA STK38 CTSK CYB5R1 TCEAL7 TOPAZ1 CCL16 SLC25A47 ST6GALNAC6 ACADM SH2D4A AIF1L RGMB NINJ1 GPX7 ZNF708 APOC2 EPS8L2 TPRN PKD2L2
S100A8 PCDHGC4 CTNNA3 KRTAP12-2 MYOZ1 NANP VPS25 CCDC171 MTMR2 CFL2 CKMT1A CKMT1B FCMR TMEM225 OR13C2 ZNF319 MRAS FTSJ3 IVL ELF5 SPAG16 KIF20B CEP350 SNRPB2 PM20D1
R3HDM1 BTN3A3 SLC43A1 MYO16 HORMAD1 TSLP OR4C6 FDXR WFDC9 LRP5 THRAP3 DKK4 SGCE CAPSL TP53RK SH2D2A CLIP3 ST8SIA1 TMEM208 AKAP6 TYRO3 SEL1L GOLGA8S CHRNB2 TAS2R7
TSNARE1 NALF2 ANO2 SLC5A3 ARL6 SPRR2D OR10G4 ARHGAP6 NEK6 CSGALNACT1 WHR1 HMGCS1 NEO1 PXMP4 STS ANKRD44 OGDHL RFPL4B MS4A15 SLC25A34 NDUFAF5 KRTAP1-5 CTAGE8 HID1 REEP4
TXNL1 GABRA1 SPDYA SMIM22 SEPTIN12 EFCAB11 TDP1 ZNF511 KRTAP1-3 MRPS34 MCM5 TEX261 ASNS MFNG CD207 COX7A1 PRXL2A ZKSCAN7 PPP1R35 VEGFA RASD2 MORC1 SAA2 ODAM PPP4R3C
MRPL10 LRRC46 VILL PIK3AP1 HSP90AB1 TMEM196 HS1BP3 RANBP17 CD5 NRAS USP17L10 NAA15 AP1B1 ZNF570 EXOSC10 SCARB2 H2BW1 DENND4B P3H2 TTC5 ODF2L IGF2 BOLA2B ANTXR1 RBBP9
ZNF710 SLC22A7 TDRD6 RAPGEF6 AGXT TARBP2 GRIA4 RBBP8 LYL1 MTFP1 TUNAR TMEM258 FEN1 ATP2B4 SLC31A2 TMEM43 GANC NCR3 DNAJA1 APTX CPED1 CDSN DCP2 SHISAL1 COL15A1
SCGN ASPSCR1 TRIML1 FGF5 SIK2 ARPIN-AP3S2 FAHD2B TMEM63A CLCNKB HTR3C PRAM1 SRP72 MYSM1 CSF2 PTH1R POLR1D ARB2A PRPF18 SGF29 SLC9B1 CYP4F11 DEFB118 RBM26 SCGB1D1 ZFYVE9

Link: https://ncbi.nlm.nih.gov/gene/5914
